Organism: Homo sapiens
Source: GTRD 20.06 (part 5 of 6)
Method: at least one ChIP-seq meta-cluster of the factor in the promoter, -1000 to +100 bp from the transcription start site

Bound genes, continued:
NOL10, NOL11, NOL12, NOL3, NOL4L, NOL6, NOL7, NOL8, NOL9, NOLC1, NOM1, NOMO1, NOMO2, NOMO3, NONO, NOP10, NOP14, NOP16, NOP2, NOP35P1, NOP53, NOP56, NOP58, NOP9, NOPCHAP1,
NORAD, NOS1AP, NOS2P4, NOS3, NOSIP, NOSTRIN, NOTCH1, NOTCH2, NOTCH2NLA, NOTCH3, NOTUM, NOVA1, NOVA1-DT, NOVA2, NOXA1, NOXO1, NPAS1, NPAS2, NPAT, NPB, NPC1, NPC2, NPDC1, NPEPPS, NPEPPSP1,
NPHP1, NPHP3, NPHP3-ACAD11, NPHS1, NPIPB2, NPL, NPLOC4, NPM1, NPM3, NPPB, NPPC, NPR1, NPRL2, NPRL3, NPTN, NPTX1, NPTXR, NPW, NQO1, NQO1-AS1, NQO1-DT, NQO2, NQO2-AS1, NR0B2, NR1D1,
NR1D2, NR1H2, NR1H3, NR1I2, NR2C1, NR2C2, NR2C2AP, NR2F1, NR2F1-AS1, NR2F2, NR2F2-AS1, NR2F6, NR3C1, NR3C2, NR4A1, NR4A2, NR4A3, NR5A2, NR6A1, NRARP, NRAS, NRAV, NRBF2, NRBP1, NRBP2,
NRCAM, NRDC, NRDE2, NREP, NRF1, NRG2, NRG4, NRGN, NRIP1, NRIP3, NRIP3-DT, NRL, NRM, NRN1L, NRP1, NRROS, NRSN2, NRSN2-AS1, NRTN, NRXN2, NRXN3, NSA2, NSD1, NSD2, NSD3,
NSDHL, NSFL1C, NSG2, NSL1, NSMAF, NSMCE1, NSMCE1-DT, NSMCE2, NSMCE3, NSMCE4A, NSMF, NSRP1, NSUN3, NSUN4, NSUN5, NSUN5P1, NSUN5P2, NSUN6, NT5C, NT5C1A, NT5C2, NT5C3A, NT5C3B, NT5DC1, NT5DC2,
NT5DC3, NT5DC4, NT5M, NTAN1, NTAQ1, NTHL1, NTMT1, NTN3, NTPCR, NTRK1, NTSR1, NUAK2, NUB1, NUBP2, NUBPL, NUCB1, NUCB1-AS1, NUCB2, NUCKS1, NUCLEOLIN, NUDCD1, NUDCD3, NUDT1, NUDT12, NUDT13,
NUDT14, NUDT16, NUDT16-DT, NUDT16L1, NUDT16L2P, NUDT18, NUDT19, NUDT19P5, NUDT2, NUDT21, NUDT22, NUDT3, NUDT4, NUDT5, NUDT6, NUDT8, NUDT9, NUF2, NUFIP2, NUMA1, NUMBL, NUP107, NUP133, NUP153, NUP155,
NUP160, NUP188, NUP205, NUP210, NUP214, NUP35, NUP37, NUP42, NUP43, NUP50, NUP50-DT, NUP54, NUP58, NUP62, NUP62CL, NUP85, NUP88, NUP93, NUP93-DT, NUP98, NUS1, NUSAP1, NUTF2, NUTM1, NUTM2A-AS1,
NUTM2B-AS1, NVL, NXF1, NXN, NXNL2, NXPH3, NXPH4, NXT1, NXT2, NYAP1, NYNRIN, OAF, OARD1, OAS1, OAS3, OASL, OASL2P, OAT, OAZ1, OAZ2, OAZ3, OBSCN-AS1, OBSL1, OCA2, OCEL1,
OCIAD1, OCLN, OCRL, ODAD1, ODAD3, ODAD4, ODAPH, ODC1, ODF2, ODF2L, ODR4, OFD1, OGA, OGDH, OGDHL, OGFOD1, OGFOD2, OGFOD3, OGFR, OGG1, OGT, OIP5, OIP5-AS1, OLA1, OLFM1,
OLFM2, OLFML3, ONECUT1, ONECUT2, OPA1, OPA3, OPLAH, OPN3, OPRL1, OPTN, OR51B5, OR8G2P, OR8Q1P, ORAI1, ORAI2, ORAI3, ORC1, ORC2, ORC3, ORC4, ORC6, ORMDL1, ORMDL2, ORMDL3, OS9,
OSBP, OSBP2, OSBPL10, OSBPL11, OSBPL3, OSBPL5, OSBPL6, OSBPL7, OSBPL8, OSBPL9, OSCAR, OSCP1, OSER1, OSER1-DT, OSGEP, OSGEPL1, OSGEPL1-AS1, OSGIN1, OSGIN2, OSMR, OSR2, OST4, OSTC, OSTF1, OSTM1,
OTOF, OTOP2, OTUB1, OTUB2, OTUD1, OTUD3, OTUD4, OTUD5, OTUD6B, OTUD6B-AS1, OTUD7A, OTUD7B, OTULIN, OTULIN-DT, OTULINL, OTX1, OVCA2, OVGP1, OVOS2P, OXA1L, OXA1L-DT, OXCT1, OXNAD1, OXR1, OXSM,
OXSR1, P2RX1, P2RX4, P2RX5, P2RX6, P2RX7, P2RY1, P3H1, P3H3, P3H4, P4HA1, P4HA2, P4HA3, P4HB, P4HTM, PA2G4, PAAF1, PABIR1, PABIR2, PABIR3, PABPC1, PABPC1L, PABPC4, PABPC4L, PABPN1,
PACC1, PACRG, PACRGL, PACS1, PACS2, PACSIN1, PACSIN2, PACSIN3, PADI2, PADI4, PAFAH1B1, PAFAH1B3, PAFAH2, PAG1, PAGR1, PAH, PAICS, PAIP1, PAIP2, PAIP2B, PAK1, PAK1IP1, PAK2, PAK3, PAK4,
PALB2, PALD1, PALLD, PALM, PALM3, PALMD, PALS1, PALS2, PAM16, PAN2, PAN3, PANK1, PANK1-AS1, PANK2, PANK3, PANK4, PANO1, PANX1, PANX2, PAOX, PAPOLA, PAPOLG, PAPSS1, PAQR3, PAQR4,
PAQR5, PAQR5-DT, PAQR6, PAQR8, PAQR9, PAQR9-AS1, PARAIL, PARD3, PARD3B, PARD6A, PARD6B, PARD6G, PARK7, PARL, PARN, PARP1, PARP10, PARP11, PARP12, PARP14, PARP16, PARP2, PARP3, PARP4, PARP6,
PARP9, PARPBP, PARS2, PARVB, PASD1, PASK, PATJ, PATL1, PATL1-DT, PATL2, PATZ1, PAX2, PAX6, PAX8, PAX8-AS1, PAX9, PAXBP1, PAXBP1-AS1, PAXIP1, PAXIP1-DT, PBK, PBLD, PBRM1, PBX1, PBX1-AS1,
PBX2, PBX3, PBX4, PBXIP1, PC, PCAT19, PCAT4, PCAT7, PCBD1, PCBD2, PCBP1, PCBP1-AS1, PCBP2, PCBP3, PCBP4, PCCA, PCCB, PCDH1, PCDH10, PCDH10-DT, PCDH12, PCDH9, PCDHB5, PCDHGA7, PCED1A,
PCED1B, PCF11, PCGF1, PCGF2, PCGF3, PCGF3-AS1, PCGF5, PCID2, PCIF1, PCK1, PCK2, PCLAF, PCLO, PCM1, PCMT1, PCMTD1, PCMTD2, PCNA, PCNP, PCNT, PCNX1, PCNX2, PCNX3, PCNX4, PCNX4-DT,
PCOLCE, PCOLCE-AS1, PCP4, PCSK1, PCSK2, PCSK4, PCSK5, PCSK6-AS1, PCSK7, PCSK9, PCTP, PCYOX1, PCYOX1L, PCYT1A, PCYT1B, PCYT2, PDAP1, PDCD1, PDCD10, PDCD11, PDCD2, PDCD2L, PDCD4, PDCD5, PDCD6,
PDCD6IP, PDCD6IPP1, PDCD6IPP2, PDCD7, PDCL, PDCL3, PDE11A, PDE1B, PDE2A, PDE2A-AS1, PDE3B, PDE4A, PDE4C, PDE4D, PDE4DIPP6, PDE6D, PDE7A, PDE7B-AS1, PDE8A, PDE9A, PDGFA, PDGFA-DT, PDGFB, PDGFC, PDGFD,
PDGFRB, PDHA1, PDHB, PDHX, PDIA2, PDIA3, PDIA4, PDIA5, PDIA6, PDIK1L, PDK1, PDK2, PDK3, PDK4, PDLIM1, PDLIM2, PDLIM3, PDLIM4, PDLIM5, PDLIM7, PDP1, PDP2, PDPK1, PDPR, PDPR2P,
PDRG1, PDS5A, PDS5B, PDSS2, PDXDC1, PDXDC2P, PDXDC2P-NPIPB14P, PDXK, PDXP, PDXP-DT, PDZD11, PDZD2, PDZD7, PDZD8, PDZK1, PEA15, PEA15-AS1, PEAK1, PEAK3, PEAR1, PEBP1, PECAM1, PECR, PEDS1, PEDS1-UBE2V1,
PEF1, PEG10, PELI1, PELI2, PELI3, PELO, PELP1, PELP1-DT, PEMT, PEPD, PER1, PER2, PER3, PERM1, PERP, PES1, PET100, PET117, PEX1, PEX10, PEX11B, PEX11G, PEX12, PEX13, PEX14,
PEX16, PEX19, PEX2, PEX26, PEX3, PEX39, PEX5, PEX5L-AS2, PEX6, PFAS, PFDN1, PFDN2, PFDN4, PFDN5, PFDN6, PFKFB2, PFKFB3, PFKFB3-AS1, PFKFB4, PFKL, PFKM, PFKP, PFN1, PFN2, PGA3,
PGAM1, PGAM5, PGAP2, PGAP3, PGAP4, PGAP6, PGBD1, PGBD2, PGBD4, PGBD5, PGC, PGD, PGGHG, PGGT1B, PGK1, PGLS, PGLS-DT, PGM2, PGM2L1, PGM3, PGM5P2, PGP, PGPEP1, PGRMC1, PGRMC2,
PGS1, PHACTR1, PHACTR2, PHACTR4, PHAF1, PHAX, PHB1, PHB2, PHC1, PHC2, PHC3, PHETA1, PHF1, PHF10, PHF11, PHF12, PHF13, PHF14, PHF19, PHF2, PHF20, PHF20L1, PHF21A, PHF21B, PHF23,
PHF3, PHF5A, PHF6, PHF7, PHF8, PHGDH, PHGR1, PHIP, PHKA1, PHKA2, PHKB, PHKG2, PHLDA1, PHLDA2, PHLDA3, PHLDB1, PHLDB3, PHLPP1, PHLPP2, PHOSPHO1, PHOSPHO2, PHPT1, PHRF1, PHTF1, PHTF2,
PHYH, PHYHIP, PHYKPL, PI16, PI4K2B, PI4KA, PI4KB, PIANP, PIAS1, PIAS2, PIAS3, PIAS4, PIBF1, PICALM, PICART1, PICK1, PICSAR, PIDD1, PIERCE1, PIERCE2, PIEZO1, PIEZO2, PIF1, PIGA, PIGB,
PIGBOS1, PIGC, PIGF, PIGG, PIGH, PIGK, PIGL, PIGM, PIGN, PIGO, PIGO-AS1, PIGP, PIGQ, PIGS, PIGT, PIGU, PIGV, PIGW, PIGX, PIGZ, PIH1D1, PIH1D2, PIK3AP1, PIK3C2A, PIK3C2B,
PIK3C3, PIK3CA, PIK3CA-DT, PIK3CB, PIK3CD, PIK3CD-AS1, PIK3CD-AS2, PIK3IP1, PIK3R1, PIK3R2, PIK3R3, PIK3R4, PIK3R5, PIKFYVE, PIM1, PIM2, PIM3, PIMREG, PIN1, PIN1-DT, PIN4, PINK1, PINX1, PIP4K2A, PIP4K2B,
PIP4P1, PIP4P2, PIP5K1A, PIP5K1B, PIP5K1C, PIP5KL1, PIPOX, PIR, PIRAT1, PISD, PISRT1, PITHD1, PITPNA, PITPNA-AS1, PITPNB, PITPNC1, PITPNM1, PITPNM2, PITPNM3, PITRM1, PITX1, PITX3, PIWIL1, PIWIL4, PJA1,
PJA2, PJVK, PKD1, PKD1L2, PKD1P6, PKD2, PKDCC, PKIA, PKIG, PKLR, PKM, PKMYT1, PKN1, PKN2, PKNOX1, PKNOX2, PKNOX2-DT, PKP2, PKP3, PKP4, PLA2G12A, PLA2G15, PLA2G2C, PLA2G4C, PLA2G4E-AS1,
PLA2G6, PLA2R1, PLAAT1, PLAAT3, PLAAT5, PLAC8, PLAC9, PLAG1, PLAGL1, PLAGL2, PLAT, PLAU, PLAUR, PLBD1, PLBD2, PLCB2, PLCB3, PLCB4, PLCD1, PLCD3, PLCG1, PLCG1-AS1, PLCH1, PLCL1, PLCL2,
PLCXD1, PLCXD2, PLD1, PLD2, PLD3, PLD6, PLEC, PLEKHA1, PLEKHA2, PLEKHA3, PLEKHA4, PLEKHA5, PLEKHA6, PLEKHA7, PLEKHA8, PLEKHA8P1, PLEKHB1, PLEKHB2, PLEKHF1, PLEKHF2, PLEKHG1, PLEKHG2, PLEKHG3, PLEKHG4, PLEKHG5,
PLEKHG6, PLEKHH1, PLEKHH2, PLEKHH3, PLEKHJ1, PLEKHM1, PLEKHM1P1, PLEKHM3, PLEKHN1, PLEKHO1, PLEKHO2, PLGRKT, PLIN2, PLIN3, PLIN5, PLK1, PLK3, PLK4, PLOD1, PLOD3, PLP2, PLPBP, PLPP1, PLPP2, PLPP6,
PLPPR2, PLPPR3, PLPPR4, PLRG1, PLS1, PLSCR1, PLSCR2, PLSCR3, PLSCR4, PLTP, PLVAP, PLXDC1, PLXNA2, PLXNA3, PLXNB1, PLXNB2, PLXNB3, PLXNC1, PLXND1, PMAIP1, PMEL, PMEPA1, PMF1, PMF1-BGLAP, PML,
PMM1, PMP22, PMPCA, PMPCB, PMS1, PMS2, PMS2CL, PMS2P3, PMS2P4, PMVK, PNCK, PNISR, PNKD, PNKP, PNMA1, PNMA3, PNMA8A, PNMA8B, PNMA8C, PNMT, PNN, PNO1, PNP, PNPLA1, PNPLA2,
PNPLA3, PNPLA4, PNPLA6, PNPLA7, PNPLA8, PNPO, PNRC1, PNRC2, POC1A, POC1B-GALNT4, POC5, PODNL1, PODXL, PODXL2, POFUT1, POFUT2, POFUT4, POGK, POGLUT1, POGLUT2, POGLUT3, POGZ, POLA1, POLA2, POLB,
POLD1, POLD2, POLD3, POLD4, POLDIP2, POLDIP3, POLE, POLE2, POLE3, POLE4, POLG, POLG-DT, POLG2, POLH, POLI, POLK, POLL, POLM, POLN, POLQ, POLR1A, POLR1B, POLR1C, POLR1E, POLR1F,
POLR1G, POLR1H, POLR1HASP, POLR2C, POLR2D, POLR2E, POLR2F, POLR2F-AS1, POLR2G, POLR2H, POLR2I, POLR2J, POLR2J2, POLR2J2-UPK3BL1, POLR2J3-UPK3BL2, POLR2J4, POLR2K, POLR2L, POLR2M, POLR3A, POLR3B, POLR3C, POLR3D, POLR3E, POLR3F,
POLR3G, POLR3GL, POLR3H, POLR3K, POLRMT, POM121, POM121C, POMGNT1, POMK, POMP, POMT1, POMT2, POMZP3, PON3, POP1, POP4, POP5, POP7, POPDC2, POR, PORCN, PORCN-DT, POT1, POU2AF1, POU2F1,
POU2F2, POU3F1, POU3F2, POU6F1, POU6F2, PPA1, PPA2, PPAN, PPAN-P2RY11, PPARA, PPARD, PPARGC1B, PPAT, PPBPP2, PPCDC, PPCS, PPDPF, PPEF1, PPFIA1, PPFIA3, PPFIA4, PPFIBP1, PPFIBP2, PPHLN1, PPIA,
PPIAP30, PPIAP68, PPIB, PPIC, PPID, PPIE, PPIF, PPIG, PPIH, PPIL2, PPIL3, PPIL4, PPIL6, PPIP5K2, PPL, PPM1A, PPM1B, PPM1D, PPM1E, PPM1F, PPM1G, PPM1H, PPM1J, PPM1K, PPM1K-DT,
PPM1L, PPM1M, PPM1N, PPME1, PPOX, PPP1CA, PPP1CB, PPP1CC, PPP1R10, PPP1R11, PPP1R12A, PPP1R12A-AS1, PPP1R12B, PPP1R12C, PPP1R13B, PPP1R13B-DT, PPP1R13L, PPP1R14A, PPP1R14B, PPP1R14B-AS1, PPP1R14C, PPP1R15A, PPP1R15B, PPP1R16A, PPP1R16B,
PPP1R18, PPP1R1A, PPP1R1B, PPP1R1C, PPP1R2, PPP1R21, PPP1R26, PPP1R26-AS1, PPP1R35, PPP1R35-AS1, PPP1R37, PPP1R3B, PPP1R3D, PPP1R3E, PPP1R3F, PPP1R3G, PPP1R42, PPP1R7, PPP1R8, PPP1R9B, PPP2CA, PPP2R1A, PPP2R1B, PPP2R2A, PPP2R2D,
PPP2R3A, PPP2R3B, PPP2R3C, PPP2R5A, PPP2R5B, PPP2R5C, PPP2R5CP, PPP2R5D, PPP2R5E, PPP3CA, PPP3CA-DT, PPP3CB, PPP3CB-AS1, PPP3CC, PPP3R1, PPP4C, PPP4R1, PPP4R2, PPP4R3A, PPP4R3B, PPP4R3B-DT, PPP4R4, PPP5C, PPP5D1P, PPP6C,
PPP6R1, PPP6R2, PPP6R3, PPRC1, PPT1, PPT2, PPT2-EGFL8, PPTC7, PQBP1, PRADC1, PRAG1, PRAME, PRAME-AS, PRANCR, PRC1, PRCC, PRCP, PRDM1, PRDM10, PRDM10-DT, PRDM11, PRDM15, PRDM16, PRDM2, PRDM4,
PRDM8, PRDM9, PRDX1, PRDX2, PRDX3, PRDX4, PRDX5, PRDX6, PREB, PRECSIT, PRELID1, PRELID2, PRELID3A, PRELID3B, PRELID3BP5, PREP, PREPL, PREX1, PRF1, PRG2, PRH1, PRH1-PRR4, PRICKLE1, PRICKLE3, PRICKLE4,
PRIM1, PRIM2, PRIMA1, PRIMPOL, PRKAA1, PRKAB1, PRKAB2, PRKACA, PRKACB, PRKAG1, PRKAG2, PRKAR1A, PRKAR1B, PRKAR1B-AS1, PRKAR2A, PRKAR2A-AS1, PRKAR2B, PRKCA, PRKCB, PRKCD, PRKCE, PRKCG, PRKCH, PRKCI, PRKCQ,
PRKCQ-AS1, PRKCSH, PRKCZ, PRKCZ-DT, PRKD1, PRKD2, PRKD3, PRKD3-DT, PRKDC, PRKG1-AS1, PRKG2-AS1, PRKN, PRKRA, PRKRIP1, PRKX, PRLR, PRMT1, PRMT2, PRMT2IP, PRMT3, PRMT5, PRMT5-DT, PRMT6, PRMT7, PRMT9,
PRNP, PRO1804, PROC, PROCA1, PROCR, PRODHLP, PRORP, PRORSD1P, PROS1, PROSER1, PROSER2, PROSER2-AS1, PROSER3, PROX1-AS1, PROX2, PRP4K, PRPF18, PRPF19, PRPF3, PRPF31, PRPF38A, PRPF39, PRPF39-DT, PRPF4, PRPF40A,
PRPF40B, PRPF6, PRPF8, PRPH, PRPS2, PRPSAP1, PRPSAP2, PRR11, PRR12, PRR13, PRR14, PRR14L, PRR15, PRR16, PRR29, PRR3, PRR4, PRR5, PRR5-ARHGAP8, PRR5L, PRR7, PRR9, PRRC1, PRRC2A, PRRC2B,
PRRC2C, PRRG1, PRRG2, PRRG3, PRRT1, PRRT2, PRSS16, PRSS21, PRSS23, PRSS27, PRSS30P, PRSS35, PRSS51, PRSS56, PRTFDC1, PRUNE1, PRUNE2, PRXL2B, PRXL2C, PSAP, PSAT1, PSCA, PSD, PSD2, PSD2-AS1,
PSD4, PSEN1, PSEN2, PSENEN, PSIP1, PSKH1, PSKH2, PSMA1, PSMA2, PSMA2P3, PSMA3, PSMA3-AS1, PSMA4, PSMA5, PSMA6, PSMA7, PSMB1, PSMB10, PSMB2, PSMB3, PSMB4, PSMB5, PSMB6, PSMB7, PSMB8,
PSMB9, PSMC2, PSMC3, PSMC3IP, PSMC4, PSMC5, PSMC6, PSMD1, PSMD10, PSMD11, PSMD12, PSMD13, PSMD14, PSMD14-DT, PSMD2, PSMD3, PSMD4, PSMD5, PSMD6, PSMD7, PSMD7-DT, PSMD8, PSMD9, PSME1, PSME2,
PSME2P3, PSME3, PSME3IP1, PSME4, PSMF1, PSMG1, PSMG2, PSMG3, PSMG3-AS1, PSMG4, PSORS1C1, PSPC1, PSPH, PSRC1, PSTK, PSTPIP1, PSTPIP2, PTAR1, PTBP1, PTBP2, PTBP3, PTCD1, PTCD2, PTCD3, PTCH1,
PTCH2, PTDSS1, PTDSS2, PTEN, PTENP1, PTENP1-AS, PTER, PTGDR2, PTGDS, PTGER1, PTGER2, PTGER3, PTGER4, PTGES, PTGES2, PTGES2-DT, PTGES3, PTGES3L, PTGES3L-AARSD1, PTGFRN, PTGIR, PTGR2, PTGR3, PTGS1, PTH1R,
PTHLH, PTK2, PTK2B, PTK6, PTK7, PTMA, PTMS, PTOV1, PTOV1-AS1, PTP4A1, PTP4A2, PTP4A3, PTPA, PTPDC1, PTPMT1, PTPN1, PTPN11, PTPN12, PTPN18, PTPN2, PTPN21, PTPN22, PTPN23, PTPN23-DT, PTPN4,
PTPN6, PTPN7, PTPN9, PTPRA, PTPRB, PTPRE, PTPRF, PTPRG, PTPRH, PTPRJ, PTPRN, PTPRN2, PTPRO, PTPRS, PTPRU, PTRH1, PTRH2, PTRHD1, PTS, PTTG1, PTTG1IP, PTX3, PUDP, PUF60, PUM1,
PUM2, PUM3, PURA, PURB, PURG, PUS1, PUS10, PUS3, PUS7, PUS7L, PUSL1, PVR, PVT1, PWP1, PWWP2A, PWWP2B, PWWP3A, PXDC1, PXK, PXMP2, PXMP4, PXN, PXN-AS1, PXT1, PXYLP1,
PYCARD-AS1, PYCR1, PYCR2, PYCR3, PYGB, PYGL, PYGM, PYGO2, PYM1, PYROXD1, PYROXD2, PYURF, QARS1, QDPR, QKI, QNG1, QPCTL, QPRT, QRFP, QRICH1, QRSL1, QSER1, QSOX1, QSOX2, QTGAL,
QTRT1, QTRT2, R3HCC1, R3HDM2, R3HDM2-DT, R3HDM4, R3HDML-AS1, RAB10, RAB11A, RAB11B, RAB11B-AS1, RAB11FIP1, RAB11FIP2, RAB11FIP3, RAB11FIP4, RAB11FIP5, RAB12, RAB13, RAB14, RAB15, RAB18, RAB1A, RAB1B, RAB20, RAB21,
RAB22A, RAB23, RAB24, RAB26, RAB27A, RAB28, RAB29, RAB2A, RAB2B, RAB30, RAB30-DT, RAB31, RAB32, RAB33B, RAB33B-AS1, RAB35, RAB35-AS1, RAB36, RAB37, RAB39A, RAB3A, RAB3D, RAB3GAP1, RAB3GAP2, RAB3IL1,
RAB3IP, RAB3IP-DT, RAB40B, RAB40C, RAB42, RAB43, RAB4A, RAB4A-AS1, RAB4B, RAB5A, RAB5B, RAB5C, RAB5IF, RAB6A, RAB6B, RAB7A, RAB7B, RAB8A, RAB8B, RAB9A, RABAC1, RABEP1, RABEP2, RABEPK, RABGAP1,
RABGAP1L, RABGAP1L-DT, RABGEF1, RABGGTA, RABGGTB, RABIF, RABL2A, RABL2B, RABL3, RABL6, RAC1, RAC2, RAC3, RACGAP1, RACK1, RAD1, RAD17, RAD18, RAD21, RAD21L1, RAD23A, RAD23B, RAD50, RAD51, RAD51AP1,
RAD51AP2, RAD51B, RAD51C, RAD52, RAD54B, RAD54L, RAD9A, RAD9B, RADIL, RADX, RAE1, RAET1K, RAF1, RAG1, RAI1, RAI14, RALA, RALB, RALBP1, RALGAPA2, RALGDS, RALGPS1, RALGPS2, RALY, RAMAC,
RAMACL, RAMP1, RAN, RANBP1, RANBP10, RANBP2, RANBP3, RANBP3-DT, RANBP6, RANBP9, RANGAP1, RANGRF, RAP1A, RAP1B, RAP1GAP, RAP1GDS1, RAP2A, RAP2B, RAP2C, RAP2C-AS1, RAPGEF1, RAPGEF2, RAPGEF3, RAPGEF6, RAPGEFL1,
RAPH1, RARA, RARG, RARS1, RARS2, RASA1, RASA2, RASA3, RASA4, RASA4B, RASAL1, RASAL2, RASAL2-AS1, RASD1, RASD2, RASGEF1A, RASGEF1B, RASGEF1C, RASGRF1, RASGRP1, RASGRP2, RASGRP3, RASGRP4, RASIP1, RASL10B,
RASL11B, RASSF1, RASSF1-AS1, RASSF2, RASSF3, RASSF3-AS1, RASSF4, RASSF5, RASSF6, RASSF7, RASSF8, RASSF8-AS1, RAVER1, RAVER2, RAX, RAX2, RB1, RB1-DT, RB1CC1, RBAK, RBAK-RBAKDN, RBBP4, RBBP5, RBBP6, RBBP7,
RBBP8, RBBP9, RBCK1, RBFA, RBFOX2, RBFOX3, RBIS, RBKS, RBL1, RBL2, RBM10, RBM11, RBM12, RBM12B, RBM12B-DT, RBM14, RBM14-RBM4, RBM15, RBM15-AS1, RBM15B, RBM17, RBM18, RBM19, RBM20, RBM22,
RBM23, RBM25, RBM26, RBM26-AS1, RBM27, RBM27-POU4F3, RBM3, RBM33, RBM33-DT, RBM34, RBM38, RBM39, RBM4, RBM42, RBM43, RBM45, RBM47, RBM48, RBM4B, RBM5, RBM6, RBM7, RBM8A, RBMS2, RBMX,
RBMX2, RBMXL1, RBP5, RBPJ, RBPJL, RBSN, RBX1, RC3H1, RC3H1-DT, RC3H2, RCAN1, RCAN3, RCBTB2, RCC1, RCC1L, RCC2, RCCD1, RCE1, RCHY1, RCL1, RCN1, RCN2, RCN3, RCOR1, RCOR2,
RCOR3, RCSD1, RDH10, RDH10-AS1, RDH11, RDH13, RDH14, RDM1, RDM1P5, RDX, REC8, RECQL, RECQL4, RECQL5, REEP2, REEP3, REEP4, REEP5, REEP6, REG4, REL, REL-DT, RELA, RELB, RELCH,
RELL1, RELL2, RELN, RELT, REM2, REN, RENBP, REP15, REPIN1, REPS1, REPS2, RER1, RERE, RESF1, RESP18, REST, RETREG1, RETREG2, RETREG3, RETSAT, REV1, REV3L, REX1BD, REXO1, REXO2,
REXO4, REXO5, RF02164, RFC1, RFC2, RFC3, RFC4, RFC5, RFESD, RFFL, RFK, RFNG, RFT1, RFWD3, RFX1, RFX2, RFX3, RFX5, RFX5-AS1, RFX7, RFXANK, RGCC, RGL1, RGL2, RGL3,
RGMA, RGMB, RGMB-AS1, RGP1, RGPD8, RGS10, RGS12, RGS14, RGS16, RGS19, RGS2, RGS3, RGS4, RGS5, RGS9, RGS9BP, RHAG, RHBDD1, RHBDD2, RHBDD3, RHBDF1, RHBDF2, RHBDL1, RHBDL3, RHCE,
RHD, RHEB, RHEBL1, RHEX, RHNO1, RHOA, RHOB, RHOBTB1, RHOBTB2, RHOBTB2-AS1, RHOBTB3, RHOC, RHOD, RHOF, RHOG, RHOH, RHOQ, RHOT1, RHOT2, RHOV, RHPN1, RHPN1-AS1, RHPN2, RIBC1, RIC1,
RIC8A, RIC8B, RICTOR, RIDA, RIF1, RIGI, RIIAD1, RILP, RILPL1, RILPL2, RIMBP2, RIMKLB, RIMOC1, RIMS3, RIN1, RIN3, RING1, RINL, RINT1, RIOK1, RIOK3, RIOX1, RIOX2, RIPK1, RIPK2,
RIPOR1, RIPOR3, RIT1, RITA1, RLF, RLIG1, RLIM, RLN3, RMC1, RMDN1, RMDN2, RMDN3, RMI1, RMI2, RMND1, RMND5A, RMND5B, RMP24, RMRP, RN7SK, RN7SKP114, RN7SKP134, RN7SKP151, RN7SKP152, RN7SKP168,
RN7SKP175, RN7SKP192, RN7SKP238, RN7SKP276, RN7SKP4, RN7SKP91, RN7SKP92, RN7SL1, RN7SL160P, RN7SL181P, RN7SL2, RN7SL3, RN7SL30P, RN7SL346P, RN7SL36P, RN7SL371P, RN7SL382P, RN7SL443P, RN7SL444P, RN7SL484P, RN7SL521P, RN7SL525P, RN7SL688P, RN7SL698P, RN7SL774P,
RN7SL784P, RN7SL832P, RN7SL836P, RNA5S12, RNA5S13, RNA5SP131, RNA5SP146, RNA5SP155, RNA5SP158, RNA5SP162, RNA5SP21, RNA5SP242, RNA5SP243, RNA5SP283, RNA5SP324, RNA5SP357, RNA5SP379, RNA5SP456, RNA5SP481, RNA5SP486, RNA5SP490, RNA5SP492, RNA5SP493, RNA5SP60, RNA5SP89,
RNA5SP96, RNASE1, RNASE11, RNASE4, RNASEH1, RNASEH1-DT, RNASEH2A, RNASEH2B, RNASEH2C, RNASEK, RNASEK-C17orf49, RNASET2, RND1, RND2, RND3, RNF10, RNF103, RNF103-CHMP3, RNF11, RNF111, RNF112, RNF113A, RNF114, RNF115, RNF121,
RNF122, RNF123, RNF126, RNF130, RNF135, RNF138, RNF139, RNF139-DT, RNF14, RNF141, RNF144A, RNF145, RNF146, RNF149, RNF152, RNF157, RNF157-AS1, RNF166, RNF167, RNF168, RNF169, RNF170, RNF181, RNF182, RNF185,
RNF186, RNF186-AS1, RNF187, RNF19A, RNF19B, RNF2, RNF20, RNF207, RNF213, RNF213-AS1, RNF214, RNF215, RNF216, RNF216P1, RNF217, RNF220, RNF227, RNF24, RNF25, RNF26, RNF31, RNF32, RNF32-DT, RNF38, RNF39,
RNF4, RNF40, RNF41, RNF43, RNF44, RNF5, RNF6, RNF7, RNF8, RNFT1, RNFT1-DT, RNFT2, RNGTT, RNH1, RNMT, RNPC3, RNPC3-DT, RNPEP, RNPEPL1, RNPS1, RNU1-1, RNU1-19P, RNU1-2, RNU1-36P, RNU1-58P,
RNU1-62P, RNU1-67P, RNU1-8P, RNU11, RNU11-2P, RNU12, RNU2-17P, RNU2-37P, RNU2-63P, RNU4-1, RNU4-2, RNU4-41P, RNU4-59P, RNU4-86P, RNU4ATAC, RNU5A-1, RNU5B-1, RNU5B-4P, RNU5D-1, RNU5E-1, RNU5E-10P, RNU5E-4P, RNU5E-6P, RNU5F-1, RNU5F-7P,
RNU6-1, RNU6-1055P, RNU6-1115P, RNU6-1137P, RNU6-1141P, RNU6-1160P, RNU6-1216P, RNU6-1276P, RNU6-1309P, RNU6-169P, RNU6-2, RNU6-218P, RNU6-272P, RNU6-327P, RNU6-363P, RNU6-437P, RNU6-563P, RNU6-584P, RNU6-7, RNU6-757P, RNU6-8, RNU6-883P, RNU6-9, RNU6-92P, RNU6-951P,
RNU6-993P, RNU6ATAC, RNU6ATAC32P, RNU7-1, RNU7-124P, RNU7-200P, RNU7-27P, RNU7-55P, RNVU1-14, RNVU1-15, RNVU1-18, RNVU1-19, RNVU1-2, RNVU1-21, RNVU1-22, RNVU1-23, RNVU1-26, RNVU1-27, RNVU1-28, RNVU1-2A, RNVU1-3, RNVU1-34, RNVU1-4, RNVU1-6, RNVU1-7,
RNY1, RNY3, RNY3P11, RNY4, RO60, ROBO1, ROBO2, ROBO3, ROCK1, ROCK1P1, ROCK2, ROGDI, ROM1, ROMO1, ROPN1L, ROR2, RORA, RORA-AS1, RP2, RP9P, RPA1, RPA2, RPA3, RPAIN, RPAP1,
RPAP2, RPAP3, RPE, RPF1, RPF2, RPGR, RPGRIP1L, RPH3A, RPH3AL, RPIA, RPL10, RPL10A, RPL10P15, RPL10P8, RPL12, RPL13, RPL13A, RPL13P5, RPL14, RPL15, RPL15P11, RPL17, RPL17-C18orf32, RPL17P41, RPL18,
RPL18A, RPL19, RPL21, RPL21P2, RPL21P45, RPL22, RPL22L1, RPL23, RPL23A, RPL23AP21, RPL23AP5, RPL23AP65, RPL23AP7, RPL23AP77, RPL23AP79, RPL23AP82, RPL24, RPL26, RPL26L1, RPL26L1-AS1, RPL27, RPL27A, RPL28, RPL29, RPL29P34,
RPL3, RPL30P12, RPL30P9, RPL31, RPL31P29, RPL32, RPL32P27, RPL32P3, RPL34, RPL34-DT, RPL35, RPL35A, RPL35P5, RPL36, RPL36A, RPL36A-HNRNPH2, RPL36AL, RPL36P10, RPL37, RPL37A, RPL37A-DT, RPL38, RPL39, RPL39L, RPL4,
RPL41, RPL5, RPL6, RPL7, RPL7A, RPL7AP47, RPL7L1, RPL7P25, RPL7P3, RPL8, RPL9, RPLP0, RPLP1, RPLP2, RPLP2P4, RPN1, RPN2, RPP14, RPP21, RPP25L, RPP30, RPP38, RPP38-DT, RPP40, RPPH1,
RPRD1A, RPRD1B, RPRD2, RPRM, RPRML, RPS10, RPS10-NUDT3, RPS11, RPS14, RPS15, RPS15A, RPS16, RPS17, RPS18, RPS18P3, RPS19, RPS19BP1, RPS2, RPS20, RPS20P28, RPS21, RPS21-DT, RPS23, RPS24, RPS25,
RPS26, RPS27, RPS27A, RPS27AP4, RPS27L, RPS28, RPS29, RPS2P32, RPS2P36, RPS2P37, RPS2P4, RPS2P46, RPS3, RPS3A, RPS4X, RPS4XP16, RPS5, RPS6, RPS6KA1, RPS6KA2, RPS6KA3, RPS6KA4, RPS6KA5, RPS6KB1, RPS6KB2,
RPS6KC1, RPS6KL1, RPS6P21, RPS7, RPS8, RPS9, RPSA, RPSAP31, RPSAP71, RPTOR, RPUSD1, RPUSD2, RPUSD3, RPUSD4, RRAD, RRAGA, RRAGB, RRAGC, RRAGC-DT, RRAGD, RRAS, RRAS2, RRBP1, RREB1, RRM1,
RRM2, RRM2B, RRN3, RRP1, RRP12, RRP15, RRP1B, RRP36, RRP7A, RRP7BP, RRP8, RRP9, RRS1, RRS1-DT, RSAD1, RSAD2, RSBN1, RSBN1L, RSF1, RSL1D1, RSL24D1, RSPH1, RSPH1-DT, RSPH14, RSPH3,
RSPO1, RSPO4, RSPRY1, RSRC1, RSRC2, RSRP1, RSU1, RTBDN-AS1, RTCA, RTEL1, RTEL1-TNFRSF6B, RTF1, RTF2, RTKN, RTKN2, RTL10, RTL6, RTL8A, RTN2, RTN3, RTN4, RTN4IP1, RTN4R, RTN4RL1, RTN4RL2,
RTP3, RTRAF, RTTN, RUBCN, RUFY1, RUFY2, RUFY3, RUFY4, RUMY1, RUMY2, RUNDC1, RUNDC3A, RUNX1T1, RUNX2, RUSC1, RUSC1-AS1, RUSC2, RUSF1, RUSF1-DT, RUVBL1, RUVBL1-AS1, RUVBL2, RWDD1, RWDD2A, RWDD3,
RWDD3-DT, RWDD4, RXFP4, RXRA, RXRB, RXYLT1, RYK, RYR1, RYR2, RYR3, S100A1, S100A10, S100A11, S100A13, S100A14, S100A16, S100A2, S100A4, S100A5, S100A6, S100B, S100P, S100PBP, S100Z, S1PR1,
S1PR2, S1PR5, SAAL1, SAC3D1, SACK1A, SACK1D, SACK1E, SACK1F, SACK1G, SACK1H, SACM1L, SACS, SAE1, SAFB, SAFB2, SAG, SALL2, SAMD10, SAMD11, SAMD12, SAMD13, SAMD14, SAMD4A, SAMD4B, SAMD5,
SAMD8, SAMD9, SAMHD1, SAMM50, SAMMSON, SAMSN1, SAMTOR, SANBR, SAP130, SAP18, SAP25, SAP30, SAP30-DT, SAP30BP, SAP30L, SAP30L-AS1, SAPCD2, SAR1A, SAR1B, SARAF, SARDH, SARM1, SARNP, SARS1, SARS2,
SART3, SASS6, SAT1, SAT1-DT, SAT2, SATB1, SATB2, SATB2-AS1, SAXO1, SAXO2, SAXO3, SAXO5, SAXO6, SBDS, SBDSP1, SBF1, SBF2, SBF2-AS1, SBK1, SBK2, SBNO1, SBNO1-AS1, SBNO2, SC5D, SCAANT1,
SCAF1, SCAF11, SCAF4, SCAF8, SCAI, SCAMP1, SCAMP1-AS1, SCAMP2, SCAMP3, SCAMP4, SCAMP5, SCAND1, SCAND3, SCAP, SCAPER, SCARB1, SCARB2, SCARF2, SCARNA16, SCARNA17, SCARNA2, SCART1, SCAT2, SCD, SCFD1,
SCG2, SCG3, SCGN, SCIN, SCIRT, SCLT1, SCLY, SCMH1, SCMH1-DT, SCML1, SCML2, SCN1B, SCN2A, SCN2B, SCN3B, SCN4A, SCN4B, SCN5A, SCN7A, SCN8A, SCN9A, SCNN1A, SCNN1G, SCO1, SCO2,
SCP2, SCPEP1, SCRIB, SCRN1, SCRN2, SCRN3, SCRT1, SCTR-AS1, SCUBE1, SCUBE1-AS1, SCYL1, SCYL2, SCYL2P1, SCYL3, SDAD1, SDAD1P1, SDC1, SDC2, SDC3, SDC4, SDCBP2, SDCCAG8, SDE2, SDF2, SDF2L1,
SDF4, SDHA, SDHAF2, SDHAF3, SDHAF4, SDHAP1, SDHAP2, SDHAP3, SDHAP4, SDHB, SDHC, SDHD, SDK1, SDK2, SDR39U1, SDR42E1, SDS, SDSL, SEC11A, SEC11C, SEC13, SEC14L1, SEC14L2, SEC14L5, SEC1P,
SEC22A, SEC22B, SEC22C, SEC23A, SEC23B, SEC23IP, SEC24B, SEC24B-AS1, SEC24C, SEC24D, SEC31A, SEC31B, SEC61A1, SEC61A2, SEC61B, SEC61G, SEC61G-DT, SEC62, SEC63, SECISBP2, SECISBP2L, SEH1L, SEL1L, SEL1L3, SELENBP1,
SELENOF, SELENOH, SELENOI, SELENOK, SELENOM, SELENON, SELENOO, SELENOP, SELENOS, SELENOT, SELENOW, SELPLG, SEM1, SEMA3A, SEMA3B, SEMA3C, SEMA3F, SEMA4A, SEMA4B, SEMA4C, SEMA4D, SEMA4F, SEMA4G, SEMA5A, SEMA5B,
SEMA6C, SEMA7A, SENP1, SENP2, SENP3, SENP5, SENP6, SENP7, SENP8, SEPHS1, SEPHS1P6, SEPHS2, SEPSECS, SEPTIN1, SEPTIN11, SEPTIN2, SEPTIN3, SEPTIN4, SEPTIN5, SEPTIN6, SEPTIN7, SEPTIN7-DT, SEPTIN7P1, SEPTIN7P11, SEPTIN7P13,
SEPTIN7P2, SEPTIN7P9, SEPTIN8, SEPTIN9, SERAC1, SERBP1, SERF2, SERGEF, SERHL, SERHL2, SERINC2, SERINC3, SERINC4, SERINC5, SERP1, SERPINB1, SERPINB6, SERPINB8, SERPINB9, SERPINC1, SERPINE1, SERPINE2, SERPING1, SERPINH1, SERPINI1,
SERTAD1, SERTAD2, SERTAD3, SERTAD3-AS1, SERTAD4, SESN1, SESN2, SESN3, SESTD1, SET, SETD1A, SETD1B, SETD2, SETD3, SETD4, SETD5, SETD9, SETDB1, SETDB2, SETMAR, SETX, SEZ6, SEZ6L2, SF1, SF3A1,
SF3A2, SF3A3, SF3B1, SF3B2, SF3B3, SF3B4, SF3B5, SF3B6, SFI1, SFMBT1, SFN, SFPQ, SFR1, SFRP5, SFSWAP, SFT2D1, SFT2D2, SFT2D3, SFTA2, SFXN1, SFXN2, SFXN3, SFXN4, SFXN5, SGCB,
SGCE, SGF29, SGIP1, SGK1, SGK2, SGK3, SGMS1, SGO1, SGO2, SGPL1, SGPP1, SGSH, SGSM1, SGSM2, SGSM3, SGTA, SGTB, SH2B1, SH2B2, SH2B3, SH2D1B, SH2D2A, SH2D3A, SH2D3C, SH2D5,
SH2D6, SH2D7, SH3BGR, SH3BGRL, SH3BGRL2, SH3BGRL3, SH3BP1, SH3BP2, SH3BP5, SH3BP5-AS1, SH3BP5L, SH3D19, SH3GL1, SH3GLB1, SH3KBP1, SH3PXD2A-AS1, SH3PXD2B, SH3RF2, SH3TC1, SH3TC2, SH3TC2-DT, SH3YL1, SHANK1, SHANK2, SHARPIN,
SHB, SHBG, SHC1, SHC2, SHC4, SHCBP1, SHD, SHF, SHFL, SHISA4, SHISA5, SHISA7, SHISA8, SHKBP1, SHLD1, SHLD2, SHLD2P1, SHLD3, SHMT1, SHMT2, SHOC1, SHOC2, SHOX2, SHPK, SHPRH,
SHQ1, SHROOM1, SHTN1, SIAE, SIAH1, SIAH2, SIDT2, SIGIRR, SIGLEC10, SIGLEC14, SIGLEC17P, SIGLEC5, SIGLEC6, SIGLECL1, SIGMAR1, SIK2, SIK3, SIKE1, SIL1, SIM2, SIMC1, SIN3A, SIN3B, SINHCAF, SIPA1L1,
SIPA1L3, SIRAL1, SIRAL2, SIRPA, SIRPB3P, SIRPG-AS1, SIRT1, SIRT2, SIRT3, SIRT4, SIRT5, SIRT6, SIRT7, SIVA1, SIX2, SIX4, SIX5, SKA1, SKA2, SKAP2, SKI, SKIC2, SKIC3, SKIC8, SKIDA1,
SKIL, SKOR1-AS1, SKP1, SKP2, SLAIN1, SLAIN2, SLAMF7, SLAMF8, SLBP, SLC10A3, SLC10A4, SLC10A7, SLC11A2, SLC12A1, SLC12A2, SLC12A2-DT, SLC12A4, SLC12A5, SLC12A5-AS1, SLC12A6, SLC12A7, SLC12A8, SLC12A9, SLC12A9-AS1, SLC14A1,
SLC14A2, SLC15A4, SLC16A1, SLC16A13, SLC16A2, SLC16A3, SLC16A5, SLC16A6, SLC16A9, SLC17A5, SLC17A6, SLC17A7, SLC18B1, SLC19A1, SLC19A2, SLC1A3, SLC1A3-AS1, SLC1A4, SLC1A5, SLC1A7, SLC20A1, SLC20A2, SLC22A11, SLC22A14, SLC22A17,
SLC22A23, SLC22A3, SLC22A31, SLC22A4, SLC22A5, SLC23A1, SLC23A2, SLC24A1, SLC25A1, SLC25A10, SLC25A11, SLC25A12, SLC25A13, SLC25A15, SLC25A16, SLC25A17, SLC25A19, SLC25A20, SLC25A21-AS1, SLC25A22, SLC25A23, SLC25A24, SLC25A25, SLC25A26, SLC25A27,
SLC25A28, SLC25A29, SLC25A3, SLC25A30, SLC25A32, SLC25A33, SLC25A35, SLC25A36, SLC25A37, SLC25A38, SLC25A39, SLC25A4, SLC25A40, SLC25A42, SLC25A43, SLC25A44, SLC25A45, SLC25A46, SLC25A5, SLC25A5-AS1, SLC25A51, SLC25A52, SLC25A53, SLC25A6, SLC26A1,
SLC26A10P, SLC26A11, SLC26A2, SLC26A6, SLC26A8, SLC27A1, SLC27A2, SLC27A3, SLC27A4, SLC27A5, SLC27A6, SLC28A2-AS1, SLC29A1, SLC29A2, SLC29A3, SLC29A4, SLC2A1, SLC2A1-DT, SLC2A10, SLC2A11, SLC2A13, SLC2A3, SLC2A4, SLC2A4RG, SLC2A8,
SLC30A1, SLC30A10, SLC30A3, SLC30A4, SLC30A5, SLC30A6, SLC30A6-DT, SLC30A7, SLC30A9, SLC31A1, SLC31A2, SLC33A1, SLC33A2, SLC35A1, SLC35A2, SLC35A3, SLC35A4, SLC35A5, SLC35B1, SLC35B2, SLC35B3, SLC35B4, SLC35C1, SLC35D1, SLC35D2,
SLC35E1, SLC35E2B, SLC35E3, SLC35E4, SLC35F2, SLC35F5, SLC35F6, SLC35G1, SLC35G2, SLC35H1, SLC36A1, SLC36A3, SLC36A4, SLC37A1, SLC37A2, SLC37A3, SLC37A4, SLC38A1, SLC38A10, SLC38A12, SLC38A2, SLC38A2-AS1, SLC38A3, SLC38A4-AS1, SLC38A5,
SLC38A6, SLC38A7, SLC38A8, SLC38A9, SLC39A1, SLC39A10, SLC39A11, SLC39A13, SLC39A14, SLC39A3, SLC39A4, SLC39A6, SLC39A7, SLC39A8, SLC39A9, SLC3A2, SLC40A1, SLC41A1, SLC41A2, SLC41A3, SLC41A3-AS1, SLC43A1, SLC43A2, SLC43A3, SLC44A1,
SLC44A2, SLC45A2, SLC45A3, SLC45A4, SLC46A1, SLC46A3, SLC48A1, SLC49A3, SLC49A4, SLC4A1, SLC4A1AP, SLC4A2, SLC4A3, SLC4A4, SLC4A5, SLC4A7, SLC4A8, SLC4A8-AS1, SLC50A1, SLC52A2, SLC52A3, SLC5A2, SLC5A3, SLC5A6, SLC60A1

Factor: VEZF1 (vascular endothelial zinc finger 1)
